Organism: Rattus norvegicus
Source: Gene Ontology annotations
Aspect: biological process
Evidence codes: ISO sequence orthology

Genes annotated directly (1):
- Sgo2 (shugoshin 2): acts upstream of or within, ISO

GO term: positive regulation of maintenance of meiotic sister chromatid cohesion, centromeric
Any process that activates or increases the frequency, rate or extent of maintenance of meiotic sister chromatid cohesion in the centromeric region.
Identifier: GO:2000711
Synonyms: positive regulation of maintenance of centromeric meiotic sister chromatin cohesion; positive regulation of maintenance of meiotic sister chromatin cohesion at centromere; positive regulation of maintenance of sister chromatin cohesion at centromere at meiosis I
Parent terms: is a positive regulation of maintenance of meiotic sister chromatid cohesion; is a regulation of maintenance of meiotic sister chromatid cohesion, centromeric
Regulates: positively regulates maintenance of meiotic sister chromatid cohesion, centromeric
